# absent trunk region

Organism: Xenopus laevis
Source: Xenbase phenotype annotations

Absence of trunk region.

Genes whose perturbation gives this phenotype (2):
- edn3.L (endothelin-3 L homeolog): morpholino injection PMID:21538684
- edn3.S (endothelin-3 S homeolog): morpholino injection PMID:21538684

Identifier: XPO:0126053
Synonyms: missing trunk region
